# nitric oxide-cGMP-mediated signaling pathway (GO:0038060)

Organism: Homo sapiens
Source: miEAA, GO Annotations indirect mature

microRNAs (4):
hsa-miR-186-5p hsa-miR-544a hsa-miR-412-3p hsa-miR-432-5p
